Compound: A2B receptor antagonist 2
Species: Homo sapiens
Database: Probes & Drugs

Targets (4):
- RAD52 (RAD52 DNA repair protein): biochemical pActivity 5.47
- QRFPR (pyroglutamylated RFamide peptide receptor): biochemical pActivity 5.3; cellular pActivity 5.6
- KDM4E (lysine demethylase 4E): biochemical pActivity 4.4
- AMPC: biochemical pActivity 4.8
